MBD4 (methyl-CpG binding domain 4, DNA glycosylase)
Homo sapiens, ChEA3 tissue library, colon

Content: genes co-expressed with the factor in samples of this tissue

Co-expressed genes (300):
MTIF3, NMI, RIT1, TMEM243, CCDC167, JSRP1, NDUFV2, MAT2B, HIKESHI, CDK8, MRFAP1L1, TPM3, VPS29, MRPL53, FXYD5, DENND2D, GTPBP8, SEC62, RBM34, MRPS10, WASHC3, NECAP2, CHCHD3, PMF1-BGLAP, ARL14EP,
RWDD2B, TXN, TTC17, RAB7A, TMEM187, RPS26, RP11-474G23.1, RAD51B, TENT2, DRAM2, SDAD1, TMEM258, ZCWPW1, SEC61G, PDCD10, C19orf33, IFT74, BID, DERL2, OSGEPL1, ING4, DMAC1, SAMD10, TAGLN2, SRPRB,
PBDC1, ANAPC10, COA5, SFT2D1, MFSD8, SUB1, ANXA4, LIME1, CCNT2, MAGOH, OGFOD1, PPP2R3C, RP1-34B20.21, VCPKMT, MPV17, SAMD12, MRPL36, HDAC2, GTF3C6, POMP, EIF2B1, RPL28, ARLN, NDC1, DNAJB9,
FERRY3, CTC-487M23.8, PCED1B, H4C5, PIBF1, ARID4B, PPP1R7, PLRG1, LCN2, CWC22, RPL34, ACTN4, CENPS-CORT, LSM6, DCPS, INTS4, FGFR1OP2, SVIP, FRG1, SRP14, S100A11, OTUB1, ORC3, ATP7A, HTATIP2,
TDRKH, SARNP, COMMD6, CTTN, HMGN2P4, POLR2K, BHLHE41, RP11-196G11.1, ABHD13, PSMD10, GTF2E1, PHF11, CDADC1, ARL6IP6, SNX8, LIN7C, HACL1, DCUN1D1, ZNF607, LACTB, ATP6AP1, TIMM8A, TCHP, EXOSC3, SYNGR4,
HNRNPA1P21, DYNLRB1, MSL3, C11orf98, SPRTN, MTMR14, ALG6, RETREG3, ZNG1F, MCTS1, TBP, FNDC3B, NPL, TBC1D31, C1orf74, BFAR, AIFM2, HSPA9, HPS3, PSMA4, TRIP4, ADPRM, XRCC1, SLC29A3, RP11-1134I14.2,
CEBPG, DNAJC19, DUS4L, MIX23, C10orf95, PEX14, CAMTA1, ZNF852, RP11-277P12.6, LZTFL1, RP11-449H3.3, TCAIM, ECD, RNASEH2B, ZNF586, RP5-874C20.8, NELFCD, PDCL3, PFDN4, YIPF5, SUPT7L, BANK1, ZNF222, SOCS4, TRAV8-2,
MYNN, CYTH1, CAMLG, ATF2, RNF25, CHURC1, C1orf50, STX8, FAM76B, VRK2, TMEM230, SBDSP1, PRMT2, RBIS, RAB4B-EGLN2, ADRM1, NUBP1, RP11-762I7.5, MTRR, COPS6, CDKN2A, ZNF572, ZNRD2, MSL2, USF1,
TMEM60, H3C8, AP3M1, CHCHD7, CYP2T1P, BBS4, PSME1, PHOSPHO2, HP1BP3, UFM1, NMUR2, HERPUD2, DTNBP1, ERLN, SGF29, STX7, UBE2E2, STAM2, RANBP3, ZNF226, XPA, GNA15, FKBP15, UBE2F, ZNF232,
RASA4DP, LONRF3, COXFA4L2, RP11-475E11.9, SH2D1A, CCDC159, ATG3, TMLHE, SAAL1, GJB7, ATP5PF, CHAC2, RBX1, ANKRD49, NOP10, GPR152, CCDC28A, CDPF1, C8orf44-SGK3, SNCG, NOL8, CYTIP, TRMO, UBALD1, IGFLR1,
FPGT, SUPT3H, FERMT3, EEF1E1, HNRNPA1P55, LAMTOR3, RP11-244H3.4, COMMD7, TMEM143, TIGD2, IAH1, HAUS7, STX18, GLRX2, BATF, NOL7, NIF3L1, AK8, TATDN1, NOL11, SCEL, FYRD1, TIMM8B, ATP6V1E1, TMEM18,
MRPL46, RP11-79P5.10, CRIP2, TTC9C, GDF9, RP11-315D16.2, ENOX2, TBPL1, VAMP5, SHLD1, FKBP3, SP140, MAGOHB, H4C8, POLR3F, CRYZ, WASH3P, SUGP1, GARIN5A, BLOC1S4, CYREN, ARFIP1, DDX20, UBASH3A, TMEM126B
